Organism: Homo sapiens
Source: Probes & Drugs

Targets (293):
- ABL1: biochemical pActivity 6.0
- ABL2: biochemical pActivity 6.0
- ACVR1: biochemical pActivity 6.0
- ACVR2A: biochemical pActivity 6.0
- ACVRL1: biochemical pActivity 6.0
- ADRA2A: biochemical pActivity 5.63
- ADRA2B: biochemical pActivity 5.54
- ADRA2C: biochemical pActivity 5.54
- AKT2 (AKT serine/threonine kinase 2): biochemical pActivity 6.0
- AKT3: biochemical pActivity 6.0
- ALK: biochemical pActivity 6.0
- ANKK1: biochemical pActivity 6.0
- AURKA: biochemical pActivity 6.0
- AURKB: biochemical pActivity 6.0
- AXL: biochemical pActivity 6.0
- BLK: biochemical pActivity 6.0
- BMP2K: biochemical pActivity 6.0
- BMPR1A: biochemical pActivity 6.0
- BMPR1B (bone morphogenetic protein receptor type 1B): biochemical pActivity 6.0
- BMPR2 (bone morphogenetic protein receptor type 2): biochemical pActivity 6.0
- BMX: biochemical pActivity 6.0
- BRAF: biochemical pActivity 6.0
- BRD4: biochemical pActivity 6.0
- BRDT: biochemical pActivity 6.0
- BRSK1: biochemical pActivity 6.0
- BTK: biochemical pActivity 6.0
- BUB1: biochemical pActivity 6.0
- CAMK1G: biochemical pActivity 6.0
- CAMK4: biochemical pActivity 6.0
- CASK: biochemical pActivity 6.0
- CDC42BPA: biochemical pActivity 6.0
- CDC7: biochemical pActivity 6.0
- CDK1: biochemical pActivity 6.0
- CDK11A: biochemical pActivity 6.0
- CDK12: biochemical pActivity 6.0
- CDK13 (cyclin dependent kinase 13): biochemical pActivity 6.0
- CDK14: biochemical pActivity 6.0
- CDK16: biochemical pActivity 6.0
- CDK17: biochemical pActivity 6.0
- CDK18: biochemical pActivity 6.0
- CDK2: biochemical pActivity 6.0
- CDK3: biochemical pActivity 6.0
- CDK4: biochemical pActivity 6.0
- CDK5: biochemical pActivity 6.0
- CDK6 (cyclin dependent kinase 6): biochemical pActivity 6.0
- CDK7: biochemical pActivity 6.0
- CDK8: biochemical pActivity 6.0
- CDK9: biochemical pActivity 6.0
- CHEK1: biochemical pActivity 6.0
- CHEK2: biochemical pActivity 6.0
- CHUK: biochemical pActivity 6.0
- CILK1: biochemical pActivity 6.0
- CIT: biochemical pActivity 6.0
- CLK1 (CDC like kinase 1): biochemical pActivity 6.0
- CLK2: biochemical pActivity 6.0
- CLK3: biochemical pActivity 6.0
- CLK4: biochemical pActivity 6.0
- CSF1R: biochemical pActivity 6.0
- CSK: biochemical pActivity 6.0
- CSNK1A1: biochemical pActivity 6.0
- CSNK1A1L: biochemical pActivity 6.0
- CSNK1D: biochemical pActivity 6.0
- CSNK1E: biochemical pActivity 6.0
- CSNK1G1: biochemical pActivity 6.0
- CSNK1G2: biochemical pActivity 6.0
- CSNK1G3: biochemical pActivity 6.0
- CSNK2A1: biochemical pActivity 6.0
- CSNK2A2: biochemical pActivity 6.0
- DAPK1: biochemical pActivity 6.0
- DAPK2: biochemical pActivity 6.0
- DAPK3: biochemical pActivity 6.0
- DCLK3: biochemical pActivity 6.0
- DMPK: biochemical pActivity 6.0
- DYRK1A: biochemical pActivity 6.0
- DYRK1B: biochemical pActivity 6.0
- DYRK2 (dual specificity tyrosine phosphorylation regulated kinase 2): biochemical pActivity 6.0
- DYRK4: biochemical pActivity 6.0
- EGFR (epidermal growth factor receptor): biochemical pActivity 6.0
- EIF2AK1: biochemical pActivity 6.0
- EIF2AK2: biochemical pActivity 6.0
- EIF2AK3: biochemical pActivity 6.0
- EIF2AK4: biochemical pActivity 6.0
- EPHA1: biochemical pActivity 6.0
- EPHA3: biochemical pActivity 6.0
- EPHA4: biochemical pActivity 6.0
- EPHA5: biochemical pActivity 6.0
- EPHA6: biochemical pActivity 6.0
- EPHA7: biochemical pActivity 6.0
- EPHA8: biochemical pActivity 6.0
- EPHB1: biochemical pActivity 6.0
- EPHB2: biochemical pActivity 6.0
- EPHB3: biochemical pActivity 6.0
- EPHB4: biochemical pActivity 6.0
- ERBB4: biochemical pActivity 6.0
- ERN1: biochemical pActivity 6.0
- FER: biochemical pActivity 6.0
- FES: biochemical pActivity 6.0
- FGFR3: biochemical pActivity 6.0
- FGFR4 (fibroblast growth factor receptor 4): biochemical pActivity 6.0
- FGR: biochemical pActivity 6.0
- FLT1: biochemical pActivity 6.0
- FLT3: biochemical pActivity 6.0
- FLT4: biochemical pActivity 6.0
- FRK (fyn related Src family tyrosine kinase): biochemical pActivity 6.0
- GABRA1: biochemical pActivity 6.46
- GAK: biochemical pActivity 6.0
- GCK: biochemical pActivity 6.0
- GRK1: biochemical pActivity 6.0
- GRK2: biochemical pActivity 6.0
- GRK3: biochemical pActivity 6.0
- GRK4: biochemical pActivity 6.0
- GRK5: biochemical pActivity 6.0
- GRK6: biochemical pActivity 6.0
- GSK3B: biochemical pActivity 6.0
- HCK: biochemical pActivity 6.0
- HIPK1: biochemical pActivity 6.0
- HIPK2: biochemical pActivity 6.0
- HIPK4: biochemical pActivity 6.0
- HTR2A: biochemical pActivity 5.68
- HUNK: biochemical pActivity 6.0
- IGF1R: biochemical pActivity 6.0
- IKBKB: biochemical pActivity 6.0
- IKBKE: biochemical pActivity 6.0
- INSR: biochemical pActivity 6.0
- INSRR: biochemical pActivity 6.0
- IRAK3: biochemical pActivity 6.0
- IRAK4: biochemical pActivity 6.0
- ITK: biochemical pActivity 6.0
- JAK3: biochemical pActivity 6.0
- KDR: biochemical pActivity 6.0
- KIT: biochemical pActivity 6.0
- LATS1: biochemical pActivity 6.0
- LATS2: biochemical pActivity 6.0
- LCK: biochemical pActivity 6.0
- LIMK1: biochemical pActivity 6.0
- LIMK2: biochemical pActivity 6.0
- LTK: biochemical pActivity 6.0
- MAP2K1: biochemical pActivity 6.0
- MAP2K6 (mitogen-activated protein kinase kinase 6): biochemical pActivity 6.0
- MAP3K11: biochemical pActivity 6.0
- MAP3K12: biochemical pActivity 6.0
- MAP3K13: biochemical pActivity 6.0
- MAP3K14: biochemical pActivity 6.0
- MAP3K20: biochemical pActivity 6.0
- MAP3K5: biochemical pActivity 6.0
- MAP3K7: biochemical pActivity 6.0
- MAP3K9: biochemical pActivity 6.0
- MAP4K1: biochemical pActivity 6.0
- MAP4K4: biochemical pActivity 6.0
- MAP4K5: biochemical pActivity 6.0
- MAPK1: biochemical pActivity 6.0
- MAPK10 (mitogen-activated protein kinase 10): biochemical pActivity 6.0
- MAPK11: biochemical pActivity 6.0
- MAPK12: biochemical pActivity 6.0
- MAPK13: biochemical pActivity 6.0
- MAPK14 (mitogen-activated protein kinase 14): biochemical pActivity 6.0
- MAPK15: biochemical pActivity 6.0
- MAPK3: biochemical pActivity 6.0
- MAPK4: biochemical pActivity 6.0
- MAPK6: biochemical pActivity 6.0
- MAPK8 (mitogen-activated protein kinase 8): biochemical pActivity 6.0
- MAPK9: biochemical pActivity 6.0
- MAPKAPK2 (MAPK activated protein kinase 2): biochemical pActivity 6.0
- MAPKAPK5: biochemical pActivity 6.0
- MARK1: biochemical pActivity 6.0
- MARK2: biochemical pActivity 6.0
- MARK3: biochemical pActivity 6.0
- MAST1: biochemical pActivity 6.0
- MAST3: biochemical pActivity 6.0
- MAST4 (microtubule associated serine/threonine kinase family member 4): biochemical pActivity 6.0
- MASTL: biochemical pActivity 6.0
- MELK: biochemical pActivity 6.0
- MERTK: biochemical pActivity 6.0
- MLKL: biochemical pActivity 6.0
- MUSK: biochemical pActivity 6.0
- MYLK: biochemical pActivity 6.0
- MYLK2: biochemical pActivity 6.0
- MYLK3: biochemical pActivity 6.0
- MYLK4: biochemical pActivity 6.0
- MYO3B: biochemical pActivity 6.0
- NEK1: biochemical pActivity 6.0
- NEK11: biochemical pActivity 6.0
- NEK2: biochemical pActivity 6.0
- NEK3: biochemical pActivity 6.0
- NEK5: biochemical pActivity 6.0
- NEK8: biochemical pActivity 6.0
- NEK9: biochemical pActivity 6.0
- NLK: biochemical pActivity 6.0
- NTRK1 (neurotrophic receptor tyrosine kinase 1): biochemical pActivity 6.0
- NTRK3: biochemical pActivity 6.0
- NUAK1 (NUAK family kinase 1): biochemical pActivity 6.0
- NUAK2 (NUAK family kinase 2): biochemical pActivity 6.0
- OXSR1: biochemical pActivity 6.0
- PAK4 (p21 (RAC1) activated kinase 4): biochemical pActivity 6.0
- PAK5: biochemical pActivity 6.0
- PAK6: biochemical pActivity 6.0
- PASK: biochemical pActivity 6.0
- PDGFRB: biochemical pActivity 6.0
- PDPK1: biochemical pActivity 6.0
- PHKG1: biochemical pActivity 6.0
- PIK3CA: biochemical pActivity 6.0
- PIK3CB: biochemical pActivity 6.0
- PIK3CD: biochemical pActivity 6.0
- PIM1 (Pim-1 proto-oncogene, serine/threonine kinase): biochemical pActivity 6.0
- PIM2: biochemical pActivity 6.0
- PIM3 (Pim-3 proto-oncogene, serine/threonine kinase): biochemical pActivity 6.0
- PINK1: biochemical pActivity 6.0
- PKN1: biochemical pActivity 6.0
- PKN2: biochemical pActivity 6.0
- PLK1: biochemical pActivity 6.0
- PLK3: biochemical pActivity 6.0
- PLK4: biochemical pActivity 6.0
- PNCK: biochemical pActivity 6.0
- PRKAA1: biochemical pActivity 6.0
- PRKAA2: biochemical pActivity 6.0
- PRKACA: biochemical pActivity 6.0
- PRKACB: biochemical pActivity 6.0
- PRKACG: biochemical pActivity 6.0
- PRKCA: biochemical pActivity 6.0
- PRKCB: biochemical pActivity 6.0
- PRKCD: biochemical pActivity 6.0
- PRKCE: biochemical pActivity 6.0
- PRKCH: biochemical pActivity 6.0
- PRKCI: biochemical pActivity 6.0
- PRKCQ: biochemical pActivity 6.0
- PRKCZ: biochemical pActivity 6.0
- PRKD1: biochemical pActivity 6.0
- PRKD2: biochemical pActivity 6.0
- PRKD3: biochemical pActivity 6.0
- PRKG2: biochemical pActivity 6.0
- PRKX: biochemical pActivity 6.0
- PSKH1: biochemical pActivity 6.0
- PTK2B: biochemical pActivity 6.0
- PTK6: biochemical pActivity 6.0
- RIOK2: biochemical pActivity 6.0
- RIPK1: inhibitor; biochemical pActivity 9.37; cellular pActivity 8.89
- RIPK2: biochemical pActivity 6.0
- RIPK3: biochemical pActivity 6.0
- ROCK1: biochemical pActivity 6.0
- ROCK2: biochemical pActivity 6.0
- ROS1: biochemical pActivity 6.0
- RPS6KA1 (ribosomal protein S6 kinase A1): biochemical pActivity 6.0
- RPS6KA2: biochemical pActivity 6.0
- RPS6KA4: biochemical pActivity 6.0
- RPS6KA5 (ribosomal protein S6 kinase A5): biochemical pActivity 6.0
- RPS6KA6 (ribosomal protein S6 kinase A6): biochemical pActivity 6.0
- RPS6KB1: biochemical pActivity 6.0
- SBK1: biochemical pActivity 6.0
- SBK3 (SH3 domain binding kinase family member 3): biochemical pActivity 6.0
- SGK2: biochemical pActivity 6.0
- SGK3 (serum/glucocorticoid regulated kinase family member 3): biochemical pActivity 6.0
- SIK1: biochemical pActivity 6.0
- SIK2: biochemical pActivity 6.0
- SIK3: biochemical pActivity 6.0
- SLK: biochemical pActivity 6.0
- SRMS: biochemical pActivity 6.0
- SRPK1: biochemical pActivity 6.0
- SRPK2: biochemical pActivity 6.0
- SRPK3: biochemical pActivity 6.0
- STK24: biochemical pActivity 6.0
- STK26: biochemical pActivity 6.0
- STK3: biochemical pActivity 6.0
- STK32A: biochemical pActivity 6.0
- STK32B: biochemical pActivity 6.0
- STK32C: biochemical pActivity 6.0
- STK33: biochemical pActivity 6.0
- STK39: biochemical pActivity 6.0
- STK4: biochemical pActivity 6.0
- STRADA: biochemical pActivity 6.0
- SYK: biochemical pActivity 6.0
- TAOK2: biochemical pActivity 6.0
- TAOK3: biochemical pActivity 6.0
- TBK1: biochemical pActivity 6.0
- TEC (tec protein tyrosine kinase): biochemical pActivity 6.0
- TESK2: biochemical pActivity 6.0
- TGFBR1: biochemical pActivity 6.0
- TGFBR2: biochemical pActivity 6.0
- TLK1 (tousled like kinase 1): biochemical pActivity 6.0
- TMEM97: biochemical pActivity 5.48
- TNIK (TRAF2 and NCK interacting kinase): biochemical pActivity 6.0
- TNK1: biochemical pActivity 6.0
- TNK2: biochemical pActivity 6.0
- TNNI3K: biochemical pActivity 6.0
- TSSK1B: biochemical pActivity 6.0
- TXK: biochemical pActivity 6.0
- TYK2: biochemical pActivity 6.0
- ULK1: biochemical pActivity 6.0
- ULK2: biochemical pActivity 6.0
- ULK3 (unc-51 like kinase 3): biochemical pActivity 6.0
- VRK1: biochemical pActivity 6.0
- VRK2: biochemical pActivity 6.0
- WEE1: biochemical pActivity 6.0
- WEE2 (WEE2 oocyte meiosis inhibiting kinase): biochemical pActivity 6.0

Compound: TP-030-2
